# N-acetylneuraminylgalactosylglucosylceramide beta-1,4-N-acetylgalactosaminyltransferase activity

Organism: Rattus norvegicus
Source: Gene Ontology annotations
Aspect: molecular function
Evidence codes: ISO sequence orthology

Catalysis of the reaction: an N-acetyl-alpha-neuraminyl-(2->3)-beta-D-galactosyl derivative + UDP-N-acetyl-alpha-D-galactosamine = an N-acetyl-beta-D-galactosaminyl-(1->4)-[N-acetyl-alpha-neuraminyl-(2->3)]-beta-D-galactosyl derivative + UDP + H+.

Genes annotated directly (1):
- B4galnt2 (beta-1,4-N-acetyl-galactosaminyl transferase 2): enables, ISO

Identifier: GO:0047233
Parent terms: is a acetylgalactosaminyltransferase activity
